PMC5054603 F4
Homo sapiens, Enrichr library PFOCR Pathways 2023

Study: PMC5054603
Set type: genes read from a pathway figure of a published paper
Resource: https://pfocr.wikipathways.org/

Genes (40):
ADCY4, ADCY9, AKAP5, AP2S1, CACNG3, CALM1, CALM2, CHRND, CHRNE, CHRNG, GABBR2, GABRB3, GNAI2, GNAI3, GNAL, GNB2, GNG10, GNG12, GNG2, GNG5, GNG5-PS, GNG7, GNG8, GNGT1, GNGT2,
GRIA3, GRIA4, GRIK3, GRIK4, GRIN1, GRIN2D, MAPK1, NCALD, NSF, PDPK1, PICK1, PLCB2, PRKCA, PRKCB, RAF1
